Organism: Macaca mulatta
Source: Gene Ontology annotations
Aspect: biological process
Evidence codes: IEA electronic annotation

Genes annotated directly (2):
- SALL1 (spalt like transcription factor 1): involved in, IEA
- OGDH (oxoglutarate dehydrogenase): involved in, IEA

GO term: olfactory bulb mitral cell layer development
The progression of the olfactory bulb mitral cell layer over time from its initial formation until its mature state. The mitral cell layer is composed of pyramidal neurons whose cell bodies are located between the granule cell layer and the plexiform layer.
Identifier: GO:0061034
Parent terms: is a animal gross anatomical part developmental process; part of olfactory bulb development
